Gene set: NOP10
Species: Homo sapiens
Database: Harmonizome dataset Pathway Commons Protein-Protein Interactions
Description: NOP10 ribonucleoprotein. This gene is a member of the H/ACA snoRNPs (small nucleolar ribonucleoproteins) gene family. snoRNPs are involved in various aspects of rRNA processing and modification and have been classified into two families: C/D and H/ACA. The H/ACA snoRNPs also include the DKC1, NOLA1 and NOLA2 proteins. These four H/ACA snoRNP proteins localize to the dense fibrillar components of nucleoli and to coiled (Cajal) bodies in the nucleus. Both 18S rRNA production and rRNA pseudouridylation are impaired if any one of the four proteins is depleted. The four H/ACA snoRNP proteins are also components of the telomerase complex. This gene encodes a protein related to Saccharomyces cerevisiae Nop10p. [provided by RefSeq, Jul 2008] (NCBI Entrez Gene Database, 55505)
Link: http://www.ncbi.nlm.nih.gov/gene/55505
Set type: interacting protein
Association: protein-protein associations from low-throughput or high-throughput protein-protein interaction data
Measurement: association by data aggregation

Genes (444):
PPP2CB RPL12 ZNF639 CDK17 PABPC1 PAK5 SON BACH2 C11orf58 SF3B4 STK11 PPM1A RANBP9 PHF5A PPP2R1A CTTN RPL22 APLP1 SNRPE RPL26 KIF2C SDHA KDM4A WDR48 DDX5
RUVBL1 ARRB2 AP3M1 EPB41L3 U2AF1 ZNHIT3 CAPN1 DHX30 SRSF4 TRMT11 INA H1-2 STXBP5 HNRNPA3 TMPO DCD CRTAP ZNHIT6 RPA1 COIL SERBP1 RPN2 TUBA4A CLTA NOP58
MYCBP2 ACTG2 TUBB2A NOLC1 HNRNPM PRMT1 HSPA9 PABPC3 RPL36 EXOSC1 BCR PSME3 HSPA7 SRRM2 VCP WDR26 YWHAE C1QBP GSN MYH9 YWHAH TP53 HNRNPA1 KCNAB1 SF3B5
TUBB4A ARHGEF12 RBM39 RPL18 TUBA3C ACTBL2 ZBTB33 TCOF1 ILF3 POLR1C CFL1 RBM10 G3BP1 PPM1B ERH SART3 BCLAF1 ANXA2 CCDC137 CSNK2A1 TPM4 RPL35A TUBA8 CLTC DDX54
GAPDH KPNB1 PINX1 SF3B1 ZRANB2 TTN HTATSF1 HSP90AB1 CSNK2A2 PHKA2 ACTC1 TMOD3 FBL H1-1 POLR1B LIN28B PRKRA KPNA2 CSNK2B MYL12B DMWD RBMX SDC3 MCM3 HSPA8
CPNE1 MPRIP ARHGEF11 RPS4X CUL5 SF3B3 H4C6 YWHAG EEF1A1 TRPV4 H2AC13 PPP1R9B HNRNPF COPRS UBA52 RPS3A CTNND1 HSPA1L PABIR2 CENPF ATP5F1B AHCYL2 HNRNPK TUBB SNRPN
ARPC5 POLR2E ARHGAP32 POTEKP XRCC5 POLR2G PKM DDX21 RPS6 FASN HMBOX1 CALM1 NOP2 HNRNPD EEF2 IWS1 PPP1R12A BOP1 RSL1D1 UBB NAF1 IGF2BP2 ACTB DBN1 RPL3
STK38L POLR1E RPS17 MAP3K7 STAT1 DDX3X RUVBL2 PPP1R9A PHLPP1 CDK13 NHP2 EXOSC5 MYH1 URB1 ALYREF POLR2I P4HB CHTOP WDR77 DGKE SNRPB PDCD11 DPY30 EIF3I CDK3
AHCYL1 DGKH P3H1 RPS3 RAB1A RAB11FIP5 WDR20 HNRNPU VPS35 LLPH SRSF6 CLNS1A SPTBN1 CALD1 MAP3K14 PTBP1 PPIA TERT H2BC17 CUL4B ARHGEF6 GPATCH4 SPTAN1 AP3B2 STAU1
NPM1 POLR1A RPL6 HNRNPC H3-3A H2AC21 MAPK1 RPLP2 RPL7 RPL17 RGS3 LRP1B S100A9 EIF4B RPL35 RPS19 SCYL2 TAB1 HSPA5 CTNNA1 AFDN SNRPD1 CDK7 NAP1L1 EIF3H
LIN28A ARRB1 NKTR EFTUD2 ACTA1 RPL11 DNAH3 RPS13 TRIM28 RPL4 TARDBP HNRNPH2 SNU13 FLNA SAG DGKG SET H2AX MYL6 DHX9 RPL14 CDK4 PLA1A RRP15 LEO1
CLTB EIF3A TUBA1A MYBBP1A FTSJ3 SUPT6H CTPS1 HDLBP VIM KPNA1 ZYX KIF3A HNRNPA0 SF3B2 RPL31 RPLP1 SSB WRAP53 NUCLEOLIN MOB1A TUBB4B WDR70 NONO DMD CKAP4
RPL15 DDX1 SHQ1 RPS2 TUBA1C HNRNPR YWHAQ SPIN3 CAPZA2 IPO5 NUFIP1 YBX3 DHRS2 RPL28 SPINDOC UBR5 MAP3K1 HSPA6 YES1 ROCK1 STK38 NOP56 XRCC6 LIMA1 SPIN1
CCT6A MYH10 RPS8 PTCH2 NOC3L SRPK3 CPNE8 SNRPA RAD51AP1 AP2A2 PIK3C2A NELFE HNRNPH1 LRP4 GNL3 AP2A1 SFPQ GPN3 MYO1C MYOCD HDAC2 ARPC5L RPLP0 GPN1 RPL7A
KPNA6 SNRPD3 DKC1 EBNA1BP2 PHLPP2 ARHGEF10 PIK3R2 SNRPD2 BOLA2 CLIC1 BMI1 KTN1 KRR1 AP2B1 WDR43 YBX1 HNRNPUL1 USP1 DGKZ YWHAB NDUFS1 ARR3 CAPZA1 THRAP3 AP3D1
WEE1 GAR1 NSUN2 CNGA3 POLR1G SRPK2 KIF26A RANGAP1 RRP9 ATR NAA10 YLPM1 EEF1A2 PPIB ARHGAP17 PFKFB3 ARHGAP21 SRSF3 KCTD3 CSN2 LRP11 WRN PDE4D BSN USP12
LBR POLR1F PTMA YWHAZ PABPC4 SRRM1 CAMK2D ZBTB2 DHX15 TARBP1 IGF2BP1 G3BP2 LUC7L RBM34 HSPA1B RRP1B RPL30 CHUK USP24 ACACA RPL19 RPL21 TGS1 DYNC1H1 CPA1
PRP4K DNM1 H1-10 UBC LARP7 PRMT5 HSP90AA1 MAP1B EIF2AK4 SNRNP70 SNRPC PPP2R2A BRIX1 TUBB3 CCDC86 RPS7 SRSF1 ATP5F1A CSNK1A1L
